Chronic peritoneal effusion (disorder)
Homo sapiens, DisGeNET, all sources

UMLS: C0031144
Class: Disease or Syndrome

Score below 0.1, mostly text-mined (11):
ADA CALCA MS4A1 EWSR1 CXCL9 PLG S100A12 TP53 FBXO8 KRT20 FBRS
